Organism: Danio rerio
Source: Alliance of Genome Resources disease annotations
Evidence codes: IEA electronic annotation

Associated genes (58):
- si:dkey-23k10.2 (si:dkey-23k10.2): implicated via orthology, IEA based on NLRP3 (Hsa)
- si:dkey-71l4.3 (si:dkey-71l4.3): implicated via orthology, IEA based on NLRP3 (Hsa)
- mhc2dbb (major histocompatibility complex class II DBB gene): implicated via orthology, IEA based on HLA-DRB1 (Hsa)
- si:dkey-11n14.1 (si:dkey-11n14.1): implicated via orthology, IEA based on NLRP3 (Hsa)
- si:dkey-82i20.1 (si:dkey-82i20.1): implicated via orthology, IEA based on NLRP3 (Hsa)
- crp7 (C-reactive protein 7): marker via orthology, IEA based on CRP (Hsa)
- gstm.1 (glutathione S-transferase mu, tandem duplicate 1): implicated via orthology, IEA based on GSTM1 (Hsa)
- si:ch73-286h23.3 (si:ch73-286h23.3): implicated via orthology, IEA based on NLRP3 (Hsa)
- mhc2dcb (major histocompatibility complex class II DCB gene): implicated via orthology, IEA based on HLA-DRB1 (Hsa)
- si:dkey-121n8.7 (si:dkey-121n8.7): implicated via orthology, IEA based on NLRP3 (Hsa)
- mhc2d8.45b1 (major histocompatibility complex class II d8.45b1): implicated via orthology, IEA based on HLA-DRB1 (Hsa)
- mhc2dgb (major histocompatibility complex class II DGB gene): implicated via orthology, IEA based on HLA-DRB1 (Hsa)
- si:dkey-71l4.4 (si:dkey-71l4.4): implicated via orthology, IEA based on NLRP3 (Hsa)
- si:ch211-187g4.1 (si:ch211-187g4.1): implicated via orthology, IEA based on NLRP3 (Hsa)
- si:dkey-165e24.1 (si:dkey-165e24.1): implicated via orthology, IEA based on NLRP3 (Hsa)
- si:ch211-76m11.3 (si:ch211-76m11.3): implicated via orthology, IEA based on NLRP3 (Hsa)
- ngfra (nerve growth factor receptor a (TNFR superfamily, member 16)): marker via orthology, IEA based on NGFR (Hsa)
- nlrp3l2 (NLR family pyrin domain containing 3-like 2): implicated via orthology, IEA based on NLRP3 (Hsa)
- ltc4s (leukotriene C4 synthase): implicated via orthology, IEA based on LTC4S (Hsa)
- si:dkey-26m3.3 (si:dkey-26m3.3): implicated via orthology, IEA based on NLRP3 (Hsa)
- gstm.2 (glutathione S-transferase mu tandem duplicate 2): implicated via orthology, IEA based on GSTM1 (Hsa)
- ngfrb (nerve growth factor receptor b): marker via orthology, IEA based on NGFR (Hsa)
- si:ch73-24k9.2 (si:ch73-24k9.2): implicated via orthology, IEA based on NLRP3 (Hsa)
- adrb2b (adrenoceptor beta 2, surface b): implicated via orthology, IEA based on ADRB2 (Hsa)
- crp4 (C-reactive protein 4): marker via orthology, IEA based on CRP (Hsa)
- crp3 (C-reactive protein 3): marker via orthology, IEA based on CRP (Hsa)
- apcs (amyloid P component, serum): marker via orthology, IEA based on CRP (Hsa)
- ccr11.1 (chemokine (C-C motif) receptor 11.1): implicated via orthology, IEA based on CCR2 (Hsa); IEA based on CCR5 (Hsa) | marker via orthology, IEA based on CCR3 (Hsa)
- si:ch211-149a19.3 (si:ch211-149a19.3): implicated via orthology, IEA based on NLRP3 (Hsa)
- ptpn22 (protein tyrosine phosphatase non-receptor type 22): implicated via orthology, IEA based on PTPN22 (Hsa)
- nlrc7 (NLR family CARD domain containing 7): implicated via orthology, IEA based on NLRP3 (Hsa)
- nlrp12l (NLR family pyrin domain containing 12-like): implicated via orthology, IEA based on NLRP3 (Hsa)
- si:dkey-230i18.2 (si:dkey-230i18.2): implicated via orthology, IEA based on NLRP3 (Hsa)
- si:ch211-226o13.1 (si:ch211-226o13.1): implicated via orthology, IEA based on NLRP3 (Hsa)
- bdnf (brain derived neurotrophic factor): marker via orthology, IEA based on BDNF (Hsa)
- mhc2dab (major histocompatibility complex class II DAB gene): implicated via orthology, IEA based on HLA-DRB1 (Hsa)
- f2 (coagulation factor II, thrombin): marker via orthology, IEA based on F2 (Hsa)
- si:ch211-181d7.1 (si:ch211-181d7.1): implicated via orthology, IEA based on NLRP3 (Hsa)
- sod2 (superoxide dismutase 2, mitochondrial): marker via orthology, IEA based on SOD2 (Hsa)
- si:dkeyp-100h4.1 (si:dkeyp-100h4.1): implicated via orthology, IEA based on NLRP3 (Hsa)
- nlrc11 (NLR family, CARD domain containing 11): implicated via orthology, IEA based on NLRP3 (Hsa)
- si:dkey-121n8.5 (si:dkey-121n8.5): implicated via orthology, IEA based on NLRP3 (Hsa)
- si:ch211-196h16.5 (si:ch211-196h16.5): implicated via orthology, IEA based on NLRP3 (Hsa)
- si:dkey-7i4.1 (si:dkey-7i4.1): implicated via orthology, IEA based on NLRP3 (Hsa)
- si:ch211-133h13.1 (si:ch211-133h13.1): implicated via orthology, IEA based on NLRP3 (Hsa)
- nlrc8 (NLR family CARD domain containing 8): implicated via orthology, IEA based on NLRP3 (Hsa)
- crp6 (C-reactive protein 6): marker via orthology, IEA based on CRP (Hsa)
- si:dkeyp-15a6.2 (si:dkeyp-15a6.2): implicated via orthology, IEA based on NLRP3 (Hsa)
- ccr2 (C-C motif chemokine receptor 2): implicated via orthology, IEA based on CCR2 (Hsa); IEA based on CCR5 (Hsa)
- crp5 (c-reactive protein, pentraxin-related 5): marker via orthology, IEA based on CRP (Hsa)
- si:cabz01093077.1 (si:cabz01093077.1): marker via orthology, IEA based on CCR3 (Hsa)
- si:dkeyp-77c4.1 (si:dkeyp-77c4.1): implicated via orthology, IEA based on NLRP3 (Hsa)
- nlrp3 (NLR family pyrin domain containing 3): implicated via orthology, IEA based on NLRP3 (Hsa)
- rnh1 (ribonuclease/angiogenin inhibitor 1): implicated via orthology, IEA based on NLRP3 (Hsa)
- nlrc9 (NLR family CARD domain containing 9): implicated via orthology, IEA based on NLRP3 (Hsa)
- adrb2a (adrenoceptor beta 2, surface a): implicated via orthology, IEA based on ADRB2 (Hsa)
- si:ch211-181d7.2 (si:ch211-181d7.2): implicated via orthology, IEA based on NLRP3 (Hsa)
- si:ch211-207e19.2 (si:ch211-207e19.2): implicated via orthology, IEA based on NLRP3 (Hsa)

Further genes annotated to more specific terms (29):
adgre5b.3 il1fma mhc1uba mhc1uma mhc1zba mhc1zca mhc1zda mhc1zea mhc1zfa mhc1zja plcg2 si:ch211-114l13.1 si:ch211-15j1.1 si:ch211-15j1.5 si:ch211-197e7.1 si:ch211-213a13.5 si:ch211-232d10.1 si:ch211-260p9.3 si:ch211-278p9.2 si:ch73-168d20.1 si:ch73-236c18.2 si:ch73-236c18.5 si:ch73-50f9.4 si:dkey-165o8.1 si:dkey-178j11.5
si:dkey-222h21.3 si:dkey-222h21.4 si:dkey-222h21.5 si:dkey-257e4.2

Disease: urticaria
A skin disease characterized by skin rash notable for pale red, raised and itchy bumps, located in the upper dermis.
Identifier: DOID:1555
Synonyms: Hives; urticarias
Parent terms: is a Immediate Hypersensitivity; is a vascular skin disease
Child terms with annotated genes: Muckle-Wells syndrome (34); physical urticaria (1); familial cold autoinflammatory syndrome (52); familial cold autoinflammatory syndrome 3 (2); Melkersson-Rosenthal syndrome (8)
